Drug targets in DrugBank (Homo sapiens), target genes, then the drug

HTR1B, HTR1D, NOS1: NXN-188
HTR1B, HTR2A, DRD1, FOS, IGF1R, AR: Nandrolone decanoate
HTR1B: SB 224289
HTR1D: Tonabersat
HTR1F: Lasmiditan
HTR2A: 2,5-Dimethoxy-4-ethylamphetamine
HTR2A: 4-Methyl-2,5-dimethoxyamphetamine
HTR2A: APD791
HTR2A: Amperozide
HTR2A, SLC6A4, HRH1: Butriptyline
HTR2A, TRPV1, CHRNA7, CACNA1H, PPARG, CYP17A1, ACAT1, GLRA1, CACNA1I, GLRA3, AANAT, ADORA1, NQO1, GPX1, GPR12, GSR, SOD1, TRPA1, TRPV4, CNR2, OPRM1, NAAA, CNR1, CAT, GPR55, VDAC1, TRPV2, GPR18, CACNA1G, TRPV3, IDO1, HMGCR, TRPM8, PTGS2, PTGS1, HTR3A, OPRD1, HTR1A: Cannabidiol
HTR2A, HTR6, SIGMAR1: Dimethyltryptamine
HTR2A, HRH1: HY10275
HTR2A: Ketanserin
HTR2A, HTR6: Landipirdine
HTR2A, SLC6A4: Lubazodone
HTR2A, FAAH, NAPEPLD, TRPV1, CHRNA7, CACNA1H, PPARG, CYP17A1, ACAT1, GLRA1, CACNA1I, GLRA3, AANAT, SMPD1, GPX1, GPR12, GSR, SOD1, TRPA1, TRPV4, CNR2, OPRM1, NAAA, CNR1, CAT, GPR55, VDAC1, TRPV2, GPR18, CACNA1G, TRPV3, IDO1, HMGCR, TRPM8, PTGS2, PTGS1, OPRD1, CRYZ, HTR1A, PLA2G1B: Medical Cannabis
HTR2A: Mescaline
HTR2A: N-(2-hydroxybenzyl)-2,5-dimethoxy-4-cyanophenylethylamine
HTR2A: Nelotanserin
HTR2A, PRSS2, PRSS1: Phenethylamine
HTR2A: Pruvanserin
HTR2A, TMEM97: Roluperidone
HTR2A: Trelanserin
HTR2B: BF-1
HTR2B: Fendiline
HTR2B, HTR1A, HTR2A, HTR6: Lysergic acid diethylamide
HTR2B, DRD1: Methylergometrine
HTR2B, ADRA2C, ADRA2B: OPC-28326
HTR2B: PRX-08066
HTR2B, DRD2, CHRM2, DRD1, CHRM1: Triflupromazine
HTR2B, HTR1A, HTR7, HTR1B, HTR1F, HTR2A, HTR1E, HTR1D: Zolmitriptan
HTR2C, HTR2A: 2,5-Dimethoxy-4-ethylthioamphetamine
HTR2C, HTR2A: 4-Bromo-2,5-dimethoxyphenethylamine
HTR2C, HTR2B, HTR1A, HTR2A, HTR6: 5-methoxy-N,N-dimethyltryptamine
HTR2C: ATHX-105
HTR2C, MTNR1A, MTNR1B: Agomelatine
HTR2C, DRD2, HTR7, HTR1B, HRH4, HTR2A, DRD4, SLC6A4, CHRM1, HTR6, GABRA1, HTR3A, SLC6A2, ADRA1A, ADRA2A, SLC6A3, DRD3, HTR1A, HTR2B, DRD1, HRH1: Amoxapine
HTR2C, DRD2, HTR1B, HTR2A, DRD4, ADRA2C, DRD5, HTR1D, ADRA2B, ADRA2A, DRD3, HTR1A, HTR2B, DRD1: Apomorphine
HTR2C, DRD2, HTR7, HTR1B, HRH2, HTR2A, DRD4, ADRA2C, ADRA2B, HTR5A, HTR6, ADRB1, ADRB2, ADRA1A, ADRA2A, DRD3, HTR1A, HTR2B, DRD1, HRH1: Asenapine
